Organism: Homo sapiens
Source: miEAA, miRPathDB GO Biological process mature

microRNAs (3):
hsa-miR-29b-3p hsa-miR-9-5p hsa-miR-4470

microRNA set: ascending aorta development
